Transcription factor: ZNF592 (zinc finger protein 592)
Species: Homo sapiens
Database: ChEA3, ARCHS4 co-expression library
Content: the 300 genes whose expression follows the factor's most closely across public RNA-seq samples

Co-expressed genes (300):
PPEF1, WNT8A, MARK2P4, OR5AL1, RPL32P26, TRAV11, PATJ, MYH13, OR8U3, DEPDC1B, PBX2, CLN6, GRK2, KMT2D, EHBP1L1, FBRS, SRRM2, ARAP1, CIC, PRRC2A, PPP1R9B, DNM2, PPP6R1, WDTC1, SF1,
ELF4, NBEAL2, MARK2, ZNF865, SRCAP, KLF13, ACIN1, ZBTB7B, UPF1, FMNL1, LENG8, SP1, RAPGEF1, SBNO2, XPO6, MYO9B, NOP9, RXRA, HNRNPUL1, KMT2B, PCNX3, PRR12, MLLT6, SMCR8, CSK,
STAT6, NADK, SUPT6H, KDM2A, ATXN7L3, CPSF7, TLN1, ARHGEF2, CSNK1G2, ARHGEF1, GRK6, KDM5C, DENND4B, PACS1, AKNA, MAP3K3, U2AF2, GMIP, GNAI2, SUN2, ZDHHC18, ARRB2, SEC16A, BAG6, INPPL1,
SLC6A6, TYK2, TRIM25, PRKACA, RARA, MEF2D, SH3BP1, SH3BP5L, IGF2R, HCFC1, WAS, MCL1, LRP10, POM121, VASP, MED25, TGFB1, SF3A1, ANAPC2, TAOK2, PLCB2, FAM53B, EFHD2, IGHD1-1, IGHD1-14,
IGHD1-20, IGHD1-26, IGHD1-7, IGHD1OR15-1A, IGHD1OR15-1B, IGHD2-21, IGHD4-11, IGHD4-17, IGHD4-23, IGHD4-4, IGHD4OR15-4A, IGHD4OR15-4B, IGHD5-12, IGHD5-18, IGHD5-24, IGHD5-5, IGHD5OR15-5A, IGHD5OR15-5B, IGHD6-13, IGHD6-19, IGHD6-25, IGHD6-6, IGHD7-27, IGHVIII-22-2, TRBD1,
TRDD1, TRDD2, TRDD3, NMTRS-TGA3-1, TRIM60P10Y, ELOCP4, TRGVB, SBF1, DCAF15, IGHD3OR15-3A, IGHD3OR15-3B, TSPY21P, ABCA7, ELOCP13, KRTAP5-14P, MAP3K11, PKN1, YWHAEP2, TMEM259, ARHGAP30, MINK1, RAB35, REXO1, RNF44, TSPY16P,
MYO1F, ATXN2L, PPP1R18, INTS1, MTND3P3, CLASRP, STK40, FAM78A, ERF, ARHGAP45, OGFR, PREX1, ELOCP9, IGHD2OR15-2A, IGHD2OR15-2B, USP19, SKI, ISY1-RAB43, PPP1R12C, SNRNP70, SPI1, CDY8P, FBRSL1, BCL9L, FTLP3,
SYMPK, CREBBP, SMAP2, CBL, UBTF, GATAD2A, LRCH4, PRPF8, GNB2, TRRAP, NCOR2, MAP2K5, BAZ2A, SEPTIN9, HDAC7, STRN4, SMG5, MTND3P20, STK10, ZMIZ2, NFAM1, COX6CP15, HIRA, CTDNEP1, TFE3,
ULK1, ABTB1, ZNF646, ARHGAP4, ZYX, ARHGEF11, GLYR1, STAT5B, MYH9, LDB1, BLTP2, ADGRE5, MKNK2, SIPA1, SMG1P3, RIN3, NEURL4, TNRC18, EP300, IQSEC1, NUP210, SETD1A, FGR, ALOX5, WDR81,
WNK1, MBD6, KHNYN, TXNDC12, RAVER1, DYNAP, IGKV2D-36, PRRC2B, TATDN2, DHX34, ARHGAP27, AKT1, HCK, ANKRD52, MAPKAPK2, DYSF, UBR4, FAM120A, TCF20, FLII, ZNF710, SSH2, PRKCSH, SMG1, TCIRG1,
CCDC88B, PNPLA6, AP5B1, CTDSP1, ELOCP10, ELOCP34, PLEKHM2, PITPNM1, EML3, MSN, HNRNPL, ARHGEF18, LASP1, GAK, GSK3A, PXN, ATG16L2, SETD1B, MAN2B1, DOK3, CHN2, CHD3, DENND3, MAZ, NCF2,
SCAF1, LILRB3, CARM1, ZSWIM8, DOCK2, CAPN15, CABIN1, SZRD1, ANXA11, PKD1P1, SART1, NDOR1, ITGB2, CORO1A, GIGYF1, JADE2, TLE3, R3HDM4, IL17RA, TNFRSF10C, CRIPTOP1, MAML1, ADAR, FAM193B, MED13L
